microRNA set: GPR143
Species: Homo sapiens
Database: miEAA, miRTarBase mature

microRNAs (1):
- hsa-miR-148b-3p
